Hermaphroditism
Homo sapiens, Enrichr library DisGeNET

Set type: genes associated with a disease
Resource: https://www.disgenet.org

Genes (11):
- AKR1C1 (aldo-keto reductase family 1 member C1)
- AKR1C2 (aldo-keto reductase family 1 member C2)
- AKR1C3 (aldo-keto reductase family 1 member C3)
- HSD17B3 (hydroxysteroid 17-beta dehydrogenase 3)
- LHCGR (luteinizing hormone/choriogonadotropin receptor)
- PNO1 (partner of NOB1 homolog)
- PRKD2 (protein kinase D2)
- PTBP1 (polypyrimidine tract binding protein 1)
- RBMS3 (RNA binding motif single stranded interacting protein 3)
- SRRM2 (serine/arginine repetitive matrix 2)
- SRY (sex determining region Y)
